# hsa-miR-671-3p

Organism: Homo sapiens
Source: DIANA-TarBase v9

Targets supported by HITS-CLIP (16):
BHLHE40 CHD3 DHX8 ENO2 FAM222B FNDC3A HNRNPD MCEE NDUFS1 PCSK2 SH3BGRL SSU72 STX6 TRAPPC9 TTN XIRP1

Targets supported by HITS-CLIP, PAR-CLIP (10):
AFDN, ARF1, ATP1A1, FAM171A2, FBXW2, IER3IP1, ITGB4, LSM4, PLXNB2, SRSF1

Targets supported by PAR-CLIP (898):
TOR4A TOP2B PLXNA3 TFG ILF2 BCL9L SARAF ALAS1 ERC1 ARCN1 SSH2 ANP32A MTHFS RGS10 SMTN LRPPRC UBTF UBE3C RTN4 GCLC UTP18 PDCL CANX CCDC6 CD44
SNX8 NUFIP2 TAF1B SPATA2 KIAA1217 VEPH1 PIEZO1 PRPF18 INO80C NUAK1 ARHGAP17 SPTLC2 HECTD1 ASCC1 LPIN1 CDCP1 SNTB1 PGD TCF20 NCKAP5L ZNF92 BRK1 MAP2K4 ANKRD31 PLEC
TPM4 MEA1 NOTCH3 GNL2 IKZF4 EIF3A OGT ASXL2 RACK1 C6orf89 MTPN AKAP12 RREB1 E2F3 PDZD8 CBX3 ITSN1 SIAH2 RBBP7 ZMYM4 POLD2 GABARAP TSNAX RTF2 HR
TBCC MTHFD1L CCND2 PTGFRN PIP5K1C KIF20A RRP12 UBR7 HAUS1 CRTC2 S100A14 TPM2 IVNS1ABP GINS3 RBM26 DNMBP SNRNP200 RMND5A AZIN1 DAZAP1 IMPDH2 ARIH1 ZBTB10 SYAP1 SH3BP5L
ETFDH PLK1 YY1 POLR2A UPF1 SNX27 ZBED4 MOV10 TNPO1 MDM4 SYS1 PARP1 ECD GRIN2A PHRF1 MYO10 ELF1 CUEDC2 NACC1 RNGTT YWHAE TOMM70 UBR3 TBC1D15 ZBTB20
FNDC3B TAF8 SCNN1A ANP32E PPP2R5D ACTR5 PPP1R15A C19orf53 CREBZF SPTY2D1 DAB2 CCDC92 RNF40 UQCRC1 CACYBP CLSTN1 TSR1 TBC1D24 GLOD4 CUL2 KCMF1 BEND7 EHMT2 DIP2C BAG6
COX6B1 TAGLN2 EIF3I API5 SIN3B KDM4A BZW1 JMJD6 STIP1 ENSG00000286235 NRBP1 FBRSL1 ONECUT3 NDUFA8 NBR1 H2AC11 ARHGEF11 TRIM28 SQOR PTBP1 TRIOBP COMMD2 ALYREF CARD10 CACTIN
DDX47 MYH9 WDR45B GPATCH8 CEP63 GRPEL2 PLEKHM2 SLTM NR4A2 RNF168 ILRUN OSBP KMT2E BCAR3 RBM10 ELFN2 NPEPPS TIMP2 TMEM158 KCTD2 PPP1R37 NELFB PTPRG INKA2 SEC23IP
ZC3H14 SRSF9 HBS1L ACACA RAD54L2 PSMC5 PPP1R15B GDI1 ANP32B POLR1D DDX52 MEX3C CRTAP MBTPS1 CSPP1 ILF3 ARFGEF2 ACTG1 CERS2 FLNA DENND5A PCNX1 ACTN4 ZC3H4 GCDH
CPSF3 RND3 NR1D2 SF3B2 RNF123 TET3 ARFGAP2 NKAP XRCC6 SHKBP1 HSPH1 FN1 UBAP2L PLOD1 ALDOC TAF4 B3GNT2 DAAM1 SMARCD2 LUC7L2 AMBRA1 WDR20 BCAR1 SACK1H GRB10
RITA1 OTUD7B RAB8A IQGAP1 PXN VPS18 BCL2L1 ZFYVE9 MEAF6 ELL LSM3 SUPV3L1 RPS6KB1 CARM1 HIP1 LRP8 PTPN1 ZFAND5 OSBPL8 PYGL PCNA JCAD PATL1 NTAQ1 ANKRD52
LGALS3BP DNAAF5 USP53 MCM2 CD74 UBE2Z MGAM2 G3BP2 SPAG9 PACSIN2 HS3ST1 TNK2 BECN1 SBNO1 MT-ATP6 CHMP4B DCAF4L1 ATXN2 BCL11B IRF2BPL TEDC2 TNFRSF12A RPL3 BTK HIPK1
LUC7L3 AUTS2 SLC6A2 RBBP6 HNRNPA2B1 SLC45A4 CSE1L GAPDH KAT5 KHSRP ARRDC3 MAVS ATG16L1 MRPL58 NPTN CS KMT2B PFKP TPT1 BAG1 CHD8 TNRC6A PLEKHB2 SART1 PNN
CDK16 LAMC2 DST BBX C8orf33 G3BP1 CAPN1 RIN3 KLF16 AHR FXR2 TNIP2 SF3B1 ARHGEF2 ENSG00000263020 FLII RAC3 UBN1 RANBP2 ZBED6 SLC71A2 PSMD8 ARHGAP23 BICD2 ARTN
PRRC2A CHD2 RPL18 DIAPH1 MTF1 RPP14 FTSJ1 DPF2 CCN1 CCT4 ACIN1 PIP5K1A PFKFB3 CLDND1 THRAP3 CWC25 FOXO1 HDAC2 GMEB2 KARS1 TNIK MYC ZCCHC2 EDC3 SS18
LRP5 UBXN7 GXYLT1 YTHDF2 SENP3 OSER1 LAPTM4A SRRM1 RAVER1 GNA12 MICAL2 NAA10 FZR1 ZNF703 INTS1 URGCP-MRPS24 ELK4 PSMD2 CD151 PJA2 KIF23 TLCD3A NR2F2 ECH1 SF3B3
PSMB5 ADGRL1 ASH1L CALU ALKBH5 OGFR SEC62 TBC1D2 ZNF431 CSDE1 PPP2R1A GSPT1 MTDH GTF3C2 FECH PPM1G NUMA1 MTHFR SF1 TANGO6 ACBD3 BAG3 CCDC93 UBE2O PRMT5
MIIP KMT2D ACTB FBXO34 ALG13 CREBBP RNF126 CCNT2 AGO2 DNAJB11 CHST3 BIRC5 GAS6 SP1 MED13L NFE2L1 EMID1 USP9X ATG9A YOD1 NAP1L4 MAPKAP1 ITPR3 SRP68 PSMD1
SKA1 WFS1 FGFR1 PPIB TCHP CAV1 CPSF7 ATXN10 LMNA DDX39B ISG20L2 MKI67 FLCN YTHDC1 ABHD17C CCDC88A ZBTB48 MED24 EPS15 GOLGB1 CTNNB1 HDHD5 ACTN1 YWHAG DAG1
PDP1 BPGM TIMM50 HDLBP RAI1 JAG1 USP22 USP39 SH3GL1 RLIM LAMB2 STMP1 PIM3 CHEK2 BMI1 EEF1G SRCAP BRD2 RTN4RL2 ZFHX3 SKI SCML2 DHCR7 CYFIP2 TRAM2
KDM6A MT-CO1 CEP85 HUWE1 NAA15 FEM1B EHD2 MFN2 SPEN JAK2 GOLM2 GLUD2 LAMA2 KPNB1 MOB3B TMEM9 SLC35E4 HIF1A BRI3BP TPI1 LOC128125822 JAK1 CPD DUSP9 DDX21
TNFAIP1 THBS1 PUM2 S100A10 MRPL54 COPE SYT1 UTP3 SAP18 PSMB7 DNAJA1 DYNC1H1 KATNIP CDCA5 DIDO1 AP1S3 EP300 LRP1B FSCN1 SOCS7 MYCBP2 MT-ND5 SERBP1 S100A6 RHBDF2
UBQLN4 ADRA2C CPNE2 THAP4 GIPC1 CNKSR2 BRD8 C1orf198 GRIK5 GPC1 NAB2 GTF2B NMT1 DNAJC6 SEMA4C RRP1B DNAAF3 SMG5 BAZ1B DCAF10 ABCF2 RPS8 CPEB4 PRPF38A SYMPK
ASB7 RAB7A GAPVD1 RPL36AL IGF2BP2 MTA1 PRDM10 ARAP1 KPNA4 MIER3 BAHCC1 ELOA GRAP2 MAGOH PAFAH1B2 ELAVL1 WDR36 CREB3L2 SMC3 ITPRIP LCORL AIMP2 SFXN1 TULP4 ATG14
RIC1 ZNF644 DCUN1D1 AGPAT3 DOCK6 SPRED2 TP53 RGP1 THOP1 CNOT6 NCAPH PSPC1 POLE TRAPPC10 ASAP1 ENSG00000251357 ITPR1 HSP90AA1 SDF4 CALR FAF1 PKN3 STMN1 RBM14 SZRD1
VARS1 FUBP1 PDE8A AHNAK EIF3B WWC1 EEF2 LITAF NUCLEOLIN PTPRS CLK4 SETD5 IMPDH1 ZNF521 PRPF8 SSR1 SF3B6 BANP CBX2 CAD SFPQ PNO1 CIC CHD6 ARID2
EIF4G1 HNRNPUL1 DENND4B PHLDB2 NOSIP CNOT1 HSPA8 DSP ZNF385C GLO1 SEC23B ERMP1 KLC4 CLIP1 MRPL38 MYO7A LDLR JUP C5orf15 STAG2 SUPT5H SEZ6L2 WNK1 PPP1R9B RABL6
C19orf47 SACK1D NFAT5 KMT2A PHLDA2 DOT1L MEF2D NSUN4 TTLL12 TPST2 RBM25 IKZF5 PSMD3 LRRC59 BCR NUP54 MC1R MIGA2 TNFAIP3 TXNDC5 ASAP2 RCL1 FARSA PAGR1 ARID1B
SCFD1 PPP1R7 TIMM23 UBE3B FAM193A UBXN4 PLEKHD1 CDK5R1 UBA1 UBA52 TOPBP1 NR2C2 MBD4 SETD1B DNAJA3 PRKCA RIOX1 CTNNA1 H1-0 SACS TPP2 SLC38A7 DDX18 SORL1 KLHL11
CTTNBP2NL DOCK5 HSP90AB1 HSPA5 MAP4K4 MKNK2 FOXK1 NPAT CCT5 CDK11B ITPRID2 BRD4 PNPLA2 CTNND1 CAPZA2 THAP1 RBM15 CSTF1 HDGF VTI1A PEDS1-UBE2V1 HSPA2 P4HB MASTL ZNF776
CHPF RHPN2 SUPT6H FOSL1 NFYC GIGYF1 MARS2 ZNF100 VTI1B RPL22L1 NARS1 OGFRL1 LRP1 APP SLC16A3 ANKRD40 DCAF7 HPS3 GPI MAPK3 CDC5L RING1 GATAD2B ZFHX4 ZC3H12C
MYH14 DLGAP4 MYO5B PTBP3 PCBD1 DDX46 SCAP CEP250 PHAX RAB12 PRRC2C DCAF11 PHB2 UBR4 PKN1 PPRC1 MIER2 XRCC5 FAT1 SHCBP1 RANBP6 POR RPS13 DHX38 LAMA5
EIF1 CNKSR3 ANKRD17 PPP5C GRINA CELF1 SCAF11 SMC1A JDP2 PSD3 GBA2 CBX4 VCP IGF1R CCAR1 YEATS2 ARF6 CLCN3 TRIM36 SEC16A KDELR1 EPHB4 SLC38A10 RFC4 SF3B4
ANKRD11 TRIP10 TOP1 CDCA7L PES1 WDR33 CEP170B TESK1 KLC1 EIF4G2 MOSMO SARS1 ALG3 DTX4 RACGAP1 SH3RF1 AEN MTERF3 WDR59 GNL3 VBP1 METAP2 NASP YAP1 UBE2G1
SAV1 LYSMD3 GSK3A ZFPL1 ZNF430 LAMA3 RNF213 MCC TMSB10 ENSG00000258674 APLP2 KDM6B AHDC1 HROB YBX3 LMNB2 INPP5K RPL35 JMJD1C COQ9 ABCC9 PKD1 ATP2A2 DHX37 CAVIN1
SMNDC1 S100A11 CDK12 KPNA2 HMOX2 EFTUD2 CMIP NME1 GPALPP1 WDR1 EDN1 MYO18A RMI1 DNMT1 IER3 STX1B PERP PAXBP1 LARP1 NEURL4 RGL2 CUX1 IER5

Targets supported by PAR-CLIP, qCLASH (1):
CCND1

Targets supported by qCLASH (9):
ARL6IP1, CARS1, HIC1, NUTM2D, RIC8A, RRM2, TFAP2A, TRIB1, XPO6
